Organism: Homo sapiens
Source: Enrichr library Jensen COMPARTMENTS
Set type: proteins located in a subcellular compartment
Resource: http://compartments.jensenlab.org/

Genes (98):
- PRL (prolactin)
- ACVR2B (activin A receptor type 2B)
- IL1A (interleukin 1 alpha)
- GSX1 (GS homeobox 1)
- POMC (proopiomelanocortin)
- INSL3 (insulin like 3)
- AMFR (autocrine motility factor receptor)
- BMPR2 (bone morphogenetic protein receptor type 2)
- BMERB1 (bMERB domain containing 1)
- BMPR1B (bone morphogenetic protein receptor type 1B)
- TF (transferrin)
- DAZ1 (deleted in azoospermia 1)
- SLC43A2 (solute carrier family 43 member 2)
- IGF1 (insulin like growth factor 1)
- P3H2 (prolyl 3-hydroxylase 2)
- INHBA (inhibin subunit beta A)
- ESR2 (estrogen receptor 2)
- INHBB (inhibin subunit beta B)
- MAMLD1 (mastermind like domain containing 1)
- PRLR (prolactin receptor)
- ANOS1 (anosmin 1)
- CYP19A1 (cytochrome P450 family 19 subfamily A member 1)
- FSTL3 (follistatin like 3)
- RXFP2 (relaxin family peptide receptor 2)
- IGFBP3 (insulin like growth factor binding protein 3)
- MAGT1 (magnesium transporter 1)
- PLOD2 (procollagen-lysine,2-oxoglutarate 5-dioxygenase 2)
- SRY (sex determining region Y)
- DAZL (deleted in azoospermia like)
- USP39 (ubiquitin specific peptidase 39)
- NDUFB4 (NADH:ubiquinone oxidoreductase subunit B4)
- GDF9 (growth differentiation factor 9)
- SMAD2 (SMAD family member 2)
- FSHB (follicle stimulating hormone subunit beta)
- LEP (leptin)
- SMAD7 (SMAD family member 7)
- CLDN11 (claudin 11)
- SHBG (sex hormone binding globulin)
- TFAP2C (transcription factor AP-2 gamma)
- ACVR2A (activin A receptor type 2A)
- FBN3 (fibrillin 3)
- BMP15 (bone morphogenetic protein 15)
- CD99 (CD99 molecule (Xg blood group))
- PRSS21 (serine protease 21)
- OCLN (occludin)
- TGFB1 (transforming growth factor beta 1)
- ACVR1B (activin A receptor type 1B)
- AMH (anti-Mullerian hormone)
- FMR1 (fragile X messenger ribonucleoprotein 1)
- BAMBI (BMP and activin membrane bound inhibitor)
- DAZ4 (deleted in azoospermia 4)
- GHR (growth hormone receptor)
- PROK2 (prokineticin 2)
- RHCG (Rh family C glycoprotein)
- FGFR1 (fibroblast growth factor receptor 1)
- HESX1 (HESX homeobox 1)
- TGFB2 (transforming growth factor beta 2)
- AMHR2 (anti-Mullerian hormone receptor type 2)
- CYP17A1 (cytochrome P450 family 17 subfamily A member 1)
- AR (androgen receptor)
- PFAS (phosphoribosylformylglycinamidine synthase)
- C1GALT1 (core 1 synthase, glycoprotein-N-acetylgalactosamine 3-beta-galactosyltransferase 1)
- FHL2 (four and a half LIM domains 2)
- INS (insulin)
- POLK (DNA polymerase kappa)
- PROKR2 (prokineticin receptor 2)
- GNRH1 (gonadotropin releasing hormone 1)
- MLNR (motilin receptor)
- ACTA1 (actin alpha 1, skeletal muscle)
- LHB (luteinizing hormone subunit beta)
- HSD3B1 (hydroxy-delta-5-steroid dehydrogenase, 3 beta- and steroid delta-isomerase 1)
- MAGEA4 (MAGE family member A4)
- SEM1 (SEM1 26S proteasome subunit)
- HSD17B3 (hydroxysteroid 17-beta dehydrogenase 3)
- BMP6 (bone morphogenetic protein 6)
- DHH (desert hedgehog signaling molecule)
- FST (follistatin)
- RMRP (RNA component of mitochondrial RNA processing endoribonuclease)
- TGFBR3 (transforming growth factor beta receptor 3)
- LEFTY2 (left-right determination factor 2)
- PRAC1 (PRAC1 small nuclear protein)
- CRYM (crystallin mu)
- GNRHR (gonadotropin releasing hormone receptor)
- NR5A1 (nuclear receptor subfamily 5 group A member 1)
- STAR (steroidogenic acute regulatory protein)
- IGSF1 (immunoglobulin superfamily member 1)
- GDF1 (growth differentiation factor 1)
- CYP11A1 (cytochrome P450 family 11 subfamily A member 1)
- INHA (inhibin subunit alpha)
- GDF10 (growth differentiation factor 10)
- TPD52L1 (TPD52 like 1)
- ONECUT3 (one cut homeobox 3)
- BMP3 (bone morphogenetic protein 3)
- SULT2A1 (sulfotransferase family 2A member 1)
- FSHR (follicle stimulating hormone receptor)
- GGN (gametogenetin)
- MKRN3 (makorin ring finger protein 3)
- PDGFA (platelet derived growth factor subunit A)

Gene set: Inhibin B complex
